# PMC4721115-13148 2016 171 MOESM1 ESM.xlsx-SOM Table 9-Gene Symbol GRHL3

Organism: Homo sapiens
Source: Enrichr library Rummagene transcription factors
Set type: gene sets mined from supplementary tables of open-access papers
Resource: https://rummagene.com/

Genes (59):
ADGRB1, ADGRD1, BAG6, BCL7A, BFSP2, BRSK2, CAPN2, CCNA1, CYP2W1, DEFB1, DSCAML1, ELFN1, ERICH1, FGF8, FOXK1, FRMD4A, GALNT2, GSTM1, GSTM5, HLA-DQA1, HLA-DQA2, HLA-DQB1, HLA-DQB2, HOXA5, IFNGR2,
IGF2BP1, KCTD12, KLF6, MAGEE2, MC4R, MOG, MPIG6B, MRGPRF, NPAS4, NUDT12, OAT, PCGF3, PITPNC1, RNF39, RPH3AL, RPS6KA2, SH2B2, SLC38A4, SLC7A5, SORD, STK32C, STOX2, SUCLA2, TCF19, TNFAIP2,
TNXA, TNXB, TRAPPC9, TRPM5, UBE2QL1, VARS1, VKORC1L1, WIPI2, ZFYVE28

Study: PMC4721115
